Organism: Homo sapiens
Source: Human Phenotype Ontology gene annotations

Genes with this phenotype in their diseases (82):
- WNT5A (Wnt family member 5A): Autosomal dominant Robinow syndrome (ORPHA:3107, frequent); autosomal dominant Robinow syndrome 1 (OMIM:180700)
- PIGV (phosphatidylinositol glycan anchor biosynthesis class V): hyperphosphatasia with impaired intellectual development syndrome 1 (OMIM:239300, frequent); Hyperphosphatasia-intellectual disability syndrome (ORPHA:247262, frequent)
- CTCF (CCCTC-binding factor): CTCF-related neurodevelopmental disorder (OMIM:615502, 2/46)
- INPPL1 (inositol polyphosphate phosphatase like 1): opsismodysplasia (OMIM:258480, 2/5)
- HNRNPK (heterogeneous nuclear ribonucleoprotein K): Neurodevelopmental disorder-craniofacial dysmorphism-cardiac defect-skeletal anomalies syndrome due to a point mutation (ORPHA:453504, very frequent); Au-Kline syndrome (OMIM:616580, 1/2); Neurodevelopmental disorder-craniofacial dysmorphism-cardiac defect-skeletal anomalies syndrome due to 9q21.3 microdeletion (ORPHA:352665, very frequent)
- SPEN (spen family transcriptional repressor): Radio-Tartaglia syndrome (OMIM:619312, 2/32)
- DVL3 (dishevelled segment polarity protein 3): Autosomal dominant Robinow syndrome (ORPHA:3107, frequent)
- NOTCH3 (notch receptor 3): autosomal recessive cerebral arteriopathy with subcortical infarcts and leukoencephalopathy 1 (OMIM:621295, 1/16)
- GTF3C3 (general transcription factor IIIC subunit 3): neurodevelopmental disorder with dysmorphic facies, brain anomalies, and seizures (OMIM:621201, 1/12)
- ROR2 (ROR family WNT receptor 2): Autosomal recessive Robinow syndrome (ORPHA:1507, frequent); autosomal recessive Robinow syndrome (OMIM:268310, 15/22)
- GATAD2B (GATA zinc finger domain containing 2B): Severe intellectual disability-poor language-strabismus-grimacing face-long fingers syndrome (ORPHA:363686, occasional)
- TAF4 (TATA-box binding protein associated factor 4): intellectual developmental disorder, autosomal dominant 73 (OMIM:620450, 1/1)
- UBR5 (ubiquitin protein ligase E3 component n-recognin 5): neurodevelopmental disorder with speech delay and behavioral abnormalities (OMIM:621372, 1/1)
- PURA (purine rich element binding protein A): PURA-related severe neonatal hypotonia-seizures-encephalopathy syndrome due to a point mutation (ORPHA:438216, occasional); PURA-related severe neonatal hypotonia-seizures-encephalopathy syndrome due to a point mutation (OMIM:616158, 1/11)
- DNM1 (dynamin 1): developmental and epileptic encephalopathy, 31B (OMIM:620352, 1/1)
- FBXO11 (F-box protein 11): intellectual developmental disorder with dysmorphic facies and behavioral abnormalities (OMIM:618089, 1/20)
- PIGL (phosphatidylinositol glycan anchor biosynthesis class L): Hyperphosphatasia-intellectual disability syndrome (ORPHA:247262, frequent)
- DDB1 (damage specific DNA binding protein 1): White-Kernohan syndrome (OMIM:619426, 1/8)
- MAP2K1 (mitogen-activated protein kinase kinase 1): Cardiofaciocutaneous syndrome (ORPHA:1340, very frequent)
- RAC1 (Rac family small GTPase 1): intellectual developmental disorder, autosomal dominant 48 (OMIM:617751)
- PIGW (phosphatidylinositol glycan anchor biosynthesis class W): Hyperphosphatasia-intellectual disability syndrome (ORPHA:247262, frequent)
- ADNP (activity dependent neuroprotector homeobox): Helsmoortel-Van der Aa syndrome (ORPHA:404448, very rare)
- SPTBN1 (spectrin beta, non-erythrocytic 1): developmental delay, impaired speech, and behavioral abnormalities (OMIM:619475, 1/29)
- ACTG1 (actin gamma 1): Baraitser-winter syndrome 2 (OMIM:614583); Baraitser-Winter cerebrofrontofacial syndrome (ORPHA:2995, very frequent)
- CUX1 (cut like homeobox 1): global developmental delay with or without impaired intellectual development (OMIM:618330, 1/9)
- FIBP (FGF1 intracellular binding protein): Tall stature-intellectual disability-renal anomalies syndrome (ORPHA:500095, occasional); tall stature-intellectual disability-renal anomalies syndrome (OMIM:617107, 1/1)
- CLP1 (cleavage factor polyribonucleotide kinase subunit 1): Pontocerebellar hypoplasia type 10 (ORPHA:411493, frequent); pontocerebellar hypoplasia type 10 (OMIM:615803, 1/2)
- PDE4D (phosphodiesterase 4D): PDE4D haploinsufficiency syndrome (ORPHA:439822, occasional)
- PGAP2 (post-GPI attachment to proteins 2): Hyperphosphatasia-intellectual disability syndrome (ORPHA:247262, frequent); hyperphosphatasia with impaired intellectual development syndrome 3 (OMIM:614207, 1/2)
- KDM6A (lysine demethylase 6A): Kabuki syndrome (ORPHA:2322, frequent); Kabuki syndrome 2 (OMIM:300867, 5/5); Kabuki syndrome 1 (OMIM:147920, 27/31)
- MAP2K2 (mitogen-activated protein kinase kinase 2): Cardiofaciocutaneous syndrome (ORPHA:1340, very frequent)
- POLR1A (RNA polymerase I subunit A): acrofacial dysostosis Cincinnati type (OMIM:616462, 1/1)
- BRAF (B-Raf proto-oncogene, serine/threonine kinase): Cardiofaciocutaneous syndrome (ORPHA:1340, very frequent)
- GNB2 (G protein subunit beta 2): neurodevelopmental disorder with hypotonia and dysmorphic facies (OMIM:619503, 2/12)
- PIGY (phosphatidylinositol glycan anchor biosynthesis class Y): Hyperphosphatasia-intellectual disability syndrome (ORPHA:247262, frequent)
- AHDC1 (AT-hook DNA binding motif containing 1): AHDC1-related intellectual disability - obstructive sleep apnea - mild dysmorphism syndrome (OMIM:615829, 1/11)
- AFF3 (ALF transcription elongation factor 3): KINSSHIP syndrome (OMIM:619297, 4/18)
- HDAC4 (histone deacetylase 4): neurodevelopmental disorder with central hypotonia and dysmorphic facies (OMIM:619797, 5/6)
- CRELD1 (CRELD disulfide isomerase 1): Jeffries-Lakhani neurodevelopmental syndrome (OMIM:620771, 4/18)
- NEUROG1 (neurogenin 1): cranial dysinnervation disorder, congenital, with absent corneal reflex and developmental delay (OMIM:620469, 3/3)
- WARS1 (tryptophanyl-tRNA synthetase 1): neurodevelopmental disorder with microcephaly and speech delay, with or without brain abnormalities (OMIM:620317, 2/3)
- IKZF2 (IKAROS family zinc finger 2): ICHAD syndrome (OMIM:621234, 1/1)
- PCLO (piccolo presynaptic cytomatrix protein): pontocerebellar hypoplasia type 3 (OMIM:608027)
- ANKRD11 (ankyrin repeat domain 11): KBG syndrome (ORPHA:2332, frequent); KBG syndrome (OMIM:148050, 6/7)
- BMP1 (bone morphogenetic protein 1): osteogenesis imperfecta type 13 (OMIM:614856, 1/2)
- WAC (WW domain containing adaptor with coiled-coil): Facial dysmorphism-developmental delay-behavioral abnormalities syndrome due to WAC point mutation (ORPHA:466950, occasional)
- OTUD6B (OTU deubiquitinase 6B): intellectual developmental disorder with dysmorphic facies, seizures, and distal limb anomalies (OMIM:617452, 6/12); Early-onset seizures-distal limb anomalies-facial dysmorphism-global developmental delay syndrome (ORPHA:505237, frequent)
- SPOP (speckle type BTB/POZ protein): Nabais Sa-de Vries Syndrome, Type 2 (OMIM:618829, 1/5)
- PIGO (phosphatidylinositol glycan anchor biosynthesis class O): Hyperphosphatasia-intellectual disability syndrome (ORPHA:247262, frequent); hyperphosphatasia with impaired intellectual development syndrome 2 (OMIM:614749, 3/3)
- EIF4A2 (eukaryotic translation initiation factor 4A2): neurodevelopmental disorder with hypotonia and speech delay, with or without seizures (OMIM:620455, 1/1)
- NAV3 (neuron navigator 3): neurodevelopmental disorder with poor or absent speech, dysmorphic facies, and behavioral abnormalities (OMIM:621182, 2/5)
- NXN (nucleoredoxin): Autosomal recessive Robinow syndrome (ORPHA:1507, frequent)
- ARX (aristaless related homeobox): intellectual disability, X-linked, with or without seizures, ARX-related (OMIM:300419, occasional)
- IPO8 (importin 8): VISS syndrome (OMIM:619472, 1/9)
- DVL1 (dishevelled segment polarity protein 1): Autosomal dominant Robinow syndrome (ORPHA:3107, frequent); autosomal dominant Robinow syndrome 1 (OMIM:180700)
- LMBRD2 (LMBR1 domain containing 2): developmental delay with variable neurologic and brain abnormalities (OMIM:619694, 1/10)
- PIK3R2 (phosphoinositide-3-kinase regulatory subunit 2): megalencephaly-polymicrogyria-polydactyly-hydrocephalus syndrome 1 (OMIM:603387)
- FZD2 (frizzled class receptor 2): Autosomal dominant Robinow syndrome (ORPHA:3107, frequent)
- RFX7 (regulatory factor X7): intellectual developmental disorder, autosomal dominant 71, with behavioral abnormalities (OMIM:620330, 1/14)
- LMNB1 (lamin B1): microcephaly 26, primary, autosomal dominant (OMIM:619179, 1/6)
- ZFX (zinc finger protein X-linked): intellectual developmental disorder, X-linked, syndromic 37 (OMIM:301118, 3/18)
- EIF5A (eukaryotic translation initiation factor 5A): Faundes-Banka syndrome (OMIM:619376, 1/7)
- CCNK (cyclin K): intellectual developmental disorder with hypertelorism and distinctive facies (OMIM:618147, 4/4)
- KMT2D (lysine methyltransferase 2D): Kabuki syndrome (ORPHA:2322, frequent); Kabuki syndrome 1 (OMIM:147920, 27/31)
- TCP1 (t-complex 1): intellectual developmental disorder with polymicrogyria and seizures (OMIM:621021, 1/1)
- PIGA (phosphatidylinositol glycan anchor biosynthesis class A): multiple congenital anomalies-hypotonia-seizures syndrome 2 (OMIM:300868, 1/1)
- PRR12 (proline rich 12): neuroocular syndrome 1 (OMIM:619539, 1/3)
- ACTB (actin beta): Baraitser-Winter syndrome 1 (OMIM:243310); Baraitser-Winter cerebrofrontofacial syndrome (ORPHA:2995, very frequent)
- PGAP3 (post-GPI attachment to proteins phospholipase 3): Hyperphosphatasia-intellectual disability syndrome (ORPHA:247262, frequent)
- RNU4ATAC (RNA, U4atac small nuclear): Roifman syndrome (ORPHA:353298, frequent); Roifman syndrome (OMIM:616651)
- H4C5 (H4 clustered histone 5): Tessadori-Van Haaften neurodevelopmental syndrome 3 (OMIM:619950, 2/17)
- RNU2-2 (RNA, U2 small nuclear 2): developmental and epileptic encephalopathy 119 (OMIM:621304, 5/5)
- KRAS (KRas proto-oncogene, GTPase): Cardiofaciocutaneous syndrome (ORPHA:1340, very frequent)
- LRRC7 (leucine rich repeat containing 7): autosomal dominant intellectual developmental disorder 77 (OMIM:621415, 1/1)
- FTSJ1 (FtsJ RNA 2'-O-methyltransferase 1): intellectual developmental disorder, X-linked 9 (OMIM:309549)
- BUB1 (BUB1 mitotic checkpoint serine/threonine kinase): microcephaly 30, primary, autosomal recessive (OMIM:620183, 1/2)
- KMT2A (lysine methyltransferase 2A): Wiedemann-Steiner syndrome (OMIM:605130, 2/5)
- DPH5 (diphthamide biosynthesis 5): neurodevelopmental disorder with short stature, prominent forehead, and feeding difficulties (OMIM:620070, 2/5)
- AP3B2 (adaptor related protein complex 3 subunit beta 2): developmental and epileptic encephalopathy, 48 (OMIM:617276, 1/12)
- CAMK2G (calcium/calmodulin dependent protein kinase II gamma): intellectual developmental disorder 59 (OMIM:618522, 1/1)
- TGFB3 (transforming growth factor beta 3): Rienhoff syndrome (OMIM:615582, 1/1)
- TBL1XR1 (TBL1X/Y related 1): intellectual developmental disorder, autosomal dominant 41 (OMIM:616944, 1/1)

Phenotype: Long palpebral fissure
Distance between medial and lateral canthi is more than two standard deviations above the mean for age (objective); or, apparently increased length of the palpebral fissures.
Identifier: HP:0000637
Synonyms: Broad opening between the eyelids; Broad palpebral fissure; Long opening between the eyelids; Long palpebral fissures; Wide opening between the eyelids; Wide palpebral fissure
Parent terms: is a Abnormal size of the palpebral fissures
